electric
Homo sapiens, Harmonizome dataset GeneRIF Biological Term Annotations

Set type: biological term
Association: gene-biological term associations from literature-supported statements describing functions of genes
Measurement: association by literature curation

Genes (20):
RHBG KCNA1 MGMT ABCG2 XRCC1 AKR1B1 ERCC2 MAOA TACR1 EGFR ABCB1 PITX2 MLH1 CCL20 GH1 KDR AQP4 FLT1 MIR328 APEX1
